Organism: Rattus norvegicus
Source: Rat Genome Database disease ontology annotations
Evidence codes: ISO sequence orthology

Genes annotated directly (6):
- Cacna1g (calcium voltage-gated channel subunit alpha1 G): ISO from ClinVar PMID:25741868
- Prkn (parkin RBR E3 ubiquitin protein ligase): ISO from ClinVar PMID:10824074
- Park7 (Parkinsonism associated deglycase): ISO from ClinVar PMID:25741868
- Synj1 (synaptojanin 1): ISO from ClinVar PMID:23804563
- Vps13c (vacuolar protein sorting 13 homolog C): ISO from ClinVar PMID:25741868
- Podxl (podocalyxin-like): ISO from ClinVar PMID:25741868

Further genes annotated to more specific terms (13):
mt-Nd6, Spg11, Atp13a2, Fbxo7, Pink1, Dnajc6, Ptpa, mt-Nd5, Gatad2b, Polg, Vwa8, Mtfp1, Nr4a2

Disease: early-onset Parkinson's disease
A Parkinson's disease characterized by onset of motor symptoms earlier than typically seen, usually prior to 50 years of age.
Identifier: DOID:0060894
Synonyms: early-onset Parkinson disease; young-onset Parkinson disease
Parent terms: is a Parkinson's disease
Child terms with annotated genes: Parkinson's disease 2 (3); Parkinson's disease 6 (5); Parkinson's disease 7 (1); Parkinson's disease 15 (1); Kufor-Rakeb syndrome (1); Parkinson's disease 19A (1); juvenile-onset Parkinson's disease (1); Parkinson's disease 23 (2); Parkinson's disease 20 (3); Parkinson's disease 25 (1); INTELLECTUAL DEVELOPMENTAL DISORDER WITH LANGUAGE IMPAIRMENT AND EARLY-ONSET DOPA-RESPONSIVE DYSTONIA-PARKINSONISM (1)
